Organism: Homo sapiens
Source: GTRD 20.06 (part 1 of 5)
Method: at least one ChIP-seq meta-cluster of the factor in the promoter, -1000 to +100 bp from the transcription start site

Bound genes (14082):
7SK, A1BG, A1BG-AS1, AAAS, AACS, AAGAB, AAK1, AAMDC, AAMP, AANAT, AAR2, AARS1, AARS2, AARSD1, AASDHPPT, AATBC, AATF, ABAT, ABCA11P, ABCA15P, ABCA17P, ABCA2, ABCA3, ABCA4, ABCA7,
ABCB1, ABCB10, ABCB4, ABCB5, ABCB6, ABCB8, ABCB9, ABCC10, ABCC11, ABCC3, ABCC4, ABCC5, ABCC5-AS1, ABCC8, ABCD1, ABCD3, ABCD4, ABCE1, ABCF1, ABCF2, ABCF3, ABCG1, ABCG2, ABCG4, ABHD1,
ABHD10, ABHD11, ABHD12, ABHD12B, ABHD13, ABHD14B, ABHD15, ABHD16A, ABHD17A, ABHD17B, ABHD18, ABHD2, ABHD3, ABHD4, ABHD5, ABHD8, ABI1, ABI2, ABI3BP, ABITRAM, ABL1, ABL2, ABLIM1, ABLIM2, ABLIM3,
ABR, ABRAXAS1, ABRAXAS2, ABT1, ABTB1, ABTB2, ABTB3, AC000403.1, AC002091.1, AC002310.2, AC002310.4, AC002470.1, AC003991.1, AC004156.1, AC004233.1, AC004233.2, AC004263.1, AC004492.1, AC004706.1, AC004771.3, AC004771.4, AC004803.1, AC004839.2, AC004895.1, AC004908.2,
AC005224.1, AC005229.4, AC005256.1, AC005330.1, AC005332.1, AC005332.4, AC005342.1, AC005342.2, AC005486.1, AC005523.1, AC005537.1, AC005606.2, AC005614.1, AC005625.1, AC005696.1, AC005759.1, AC005779.2, AC005786.2, AC005823.1, AC005823.2, AC005828.4, AC005837.4, AC005920.1, AC005920.4, AC006026.3,
AC006058.3, AC006116.9, AC006205.1, AC006213.2, AC006238.1, AC006435.1, AC006449.6, AC006483.2, AC006504.7, AC006511.4, AC007375.3, AC007405.3, AC007557.1, AC007637.1, AC007663.3, AC007686.3, AC007780.1, AC007881.3, AC007950.2, AC008060.4, AC008403.3, AC008406.3, AC008507.2, AC008555.3, AC008572.1,
AC008608.2, AC008686.1, AC008734.2, AC008735.2, AC008736.2, AC008738.1, AC008763.1, AC008764.2, AC008764.6, AC008808.2, AC008897.2, AC009041.1, AC009086.2, AC009097.2, AC009097.3, AC009097.4, AC009126.1, AC009133.2, AC009133.4, AC009163.7, AC009309.1, AC009403.2, AC009411.1, AC009560.1, AC009570.1,
AC009720.1, AC009812.1, AC009961.1, AC009970.1, AC010198.1, AC010205.1, AC010271.2, AC010319.3, AC010327.5, AC010335.1, AC010336.1, AC010487.3, AC010504.1, AC010654.1, AC010761.2, AC010761.6, AC010883.1, AC010907.1, AC010913.1, AC010969.1, AC010997.5, AC011445.1, AC011445.2, AC011450.1, AC011455.1,
AC011468.5, AC011474.2, AC011481.1, AC011498.1, AC011518.1, AC011815.1, AC011815.2, AC012150.1, AC012306.2, AC012313.7, AC012313.9, AC012358.3, AC012368.1, AC012464.3, AC012485.1, AC012508.2, AC012531.1, AC012615.1, AC012615.4, AC012615.5, AC012676.1, AC013356.2, AC013394.1, AC013565.3, AC015795.1,
AC015802.4, AC015813.4, AC015849.2, AC015853.2, AC015871.4, AC015911.2, AC015912.3, AC016027.1, AC016257.1, AC016738.1, AC016773.1, AC017083.1, AC018358.1, AC018557.1, AC018653.1, AC018761.2, AC018926.2, AC019254.1, AC019294.3, AC019349.1, AC020558.1, AC020656.1, AC020891.1, AC020910.5, AC020978.4,
AC021016.3, AC021491.1, AC021549.1, AC021594.2, AC021713.1, AC022007.1, AC022098.4, AC022113.1, AC022146.2, AC022364.1, AC022367.1, AC022509.3, AC022509.4, AC022613.2, AC022784.3, AC022916.1, AC023347.1, AC023389.1, AC023509.3, AC023790.2, AC023794.6, AC024267.6, AC024575.1, AC024581.1, AC024651.2,
AC025048.1, AC025262.1, AC025287.2, AC025437.3, AC025766.1, AC025871.2, AC026124.2, AC026191.1, AC026202.2, AC026333.3, AC026458.2, AC026471.1, AC026471.4, AC026583.1, AC026620.1, AC026691.1, AC026770.1, AC026803.2, AC027031.2, AC027277.2, AC027307.1, AC027449.1, AC027644.3, AC027682.3, AC027763.2,
AC034102.3, AC034102.6, AC044849.1, AC048341.2, AC051619.8, AC053503.5, AC055811.3, AC061975.1, AC063962.1, AC064801.1, AC064807.3, AC064836.3, AC067930.1, AC068025.1, AC068205.2, AC068418.1, AC068473.5, AC068724.1, AC068790.6, AC069185.1, AC069209.1, AC069213.1, AC069234.4, AC069503.3, AC073263.2,
AC073283.2, AC073288.2, AC073476.4, AC073842.2, AC073957.1, AC074044.1, AC074212.1, AC074327.1, AC078802.1, AC078846.1, AC079305.1, AC079305.3, AC079313.2, AC079336.1, AC079447.1, AC079790.1, AC080013.4, AC080013.5, AC082651.4, AC083843.2, AC083862.2, AC083880.1, AC084018.1, AC084018.2, AC084036.1,
AC084125.1, AC084125.4, AC087239.1, AC087289.2, AC087392.5, AC087623.2, AC087741.2, AC087749.2, AC087752.3, AC090115.1, AC090360.1, AC090607.5, AC090630.1, AC090844.2, AC090948.2, AC091045.1, AC091133.3, AC091271.1, AC091564.2, AC091564.6, AC091588.1, AC091965.1, AC092067.1, AC092117.1, AC092119.2,
AC092143.2, AC092422.1, AC092468.1, AC092807.3, AC092944.1, AC093249.2, AC093503.1, AC093512.1, AC093620.1, AC093668.2, AC093904.1, AC096920.1, AC098850.2, AC098934.4, AC099329.1, AC099343.2, AC099508.1, AC099518.6, AC099524.1, AC100778.3, AC100793.2, AC100810.3, AC100830.2, AC100835.1, AC103724.3,
AC103952.1, AC104071.1, AC104123.1, AC104135.1, AC104232.2, AC104506.1, AC104532.2, AC104534.1, AC104564.2, AC104564.4, AC104662.2, AC105020.6, AC105137.2, AC105219.2, AC105275.1, AC105935.1, AC106028.2, AC108134.2, AC108463.2, AC108693.2, AC110285.5, AC110285.6, AC110769.2, AC112219.2, AC112220.2,
AC113398.2, AC114271.1, AC114488.3, AC114489.1, AC114763.2, AC114956.1, AC114956.3, AC115102.1, AC116021.1, AC116025.2, AC116036.2, AC116351.2, AC117394.2, AC118553.1, AC118658.1, AC118755.2, AC120498.6, AC120498.9, AC123595.2, AC123912.2, AC124067.1, AC124067.2, AC124283.1, AC124944.1, AC125494.1,
AC125603.3, AC126696.1, AC127002.2, AC127496.3, AC127496.5, AC128687.2, AC129492.2, AC131235.3, AC131934.1, AC132872.1, AC133550.3, AC133552.5, AC134043.2, AC134312.3, AC134312.4, AC134682.1, AC134772.1, AC135048.2, AC135048.3, AC135050.3, AC135050.4, AC135050.5, AC135178.4, AC135782.3, AC136475.5,
AC136475.7, AC136628.1, AC137590.2, AC137630.3, AC138393.3, AC138466.1, AC139149.1, AC139493.2, AC139530.1, AC142472.1, AC144831.1, AC145124.1, AC145285.3, AC145285.6, AC147067.1, AC211433.2, AC211476.2, AC231533.1, AC233280.1, AC233992.1, AC233992.3, AC239799.1, AC242426.2, AC242426.3, AC243585.2,
AC243829.1, AC244453.2, AC245041.2, AC246787.2, AC254629.1, AC254633.1, ACAA2, ACACA, ACAD10, ACAD11, ACAD8, ACAD9, ACADL, ACADM, ACADS, ACADSB, ACADVL, ACAP1, ACAP2, ACAP3, ACAT1, ACAT2, ACBD3, ACBD4, ACBD5,
ACBD7, ACCS, ACD, ACE, ACER2, ACER3, ACHE, ACIN1, ACKR1, ACKR2, ACKR5, ACLY, ACO1, ACO2, ACOT11, ACOT13, ACOT7, ACOT8, ACOX1, ACOX3, ACOXL, ACP1, ACP2, ACP5, ACP6,
ACRBP, ACRV1, ACSBG2, ACSF2, ACSF3, ACSL3, ACSL4, ACSL6, ACSM3, ACSS1, ACSS2, ACTB, ACTG1, ACTL6A, ACTL6B, ACTMAP, ACTN1, ACTN1-DT, ACTN2, ACTN4, ACTR10, ACTR1A, ACTR1B, ACTR2, ACTR3,
ACTR3B, ACTR5, ACTR6, ACTRT2, ACVR1, ACVR1B, ACVR1C, ACVR2A, ACVR2B, ACVRL1, ACY1, ACYP2, AD000671.3, ADAM10, ADAM11, ADAM15, ADAM17, ADAM18, ADAM19, ADAM22, ADAM23, ADAM28, ADAM9, ADAMTS1, ADAMTS10,
ADAMTS12, ADAMTS18, ADAMTS2, ADAMTS3, ADAMTS6, ADAMTSL3, ADAMTSL4, ADAMTSL5, ADAP1, ADAP2, ADAR, ADARB1, ADAT2, ADAT3, ADCK2, ADCK5, ADCY3, ADCY4, ADCY7, ADD1, ADD2, ADD3, ADD3-AS1, ADGRA1, ADGRA3,
ADGRB1, ADGRB2, ADGRE1, ADGRE2, ADGRE3, ADGRE5, ADGRF3, ADGRG1, ADGRG3, ADGRG7, ADGRL1, ADGRL1-AS1, ADGRV1, ADH5, ADI1, ADIPOR1, ADIPOR2, ADK, ADM2, ADM5, ADNP, ADNP2, ADO, ADORA2A, ADORA2B,
ADPGK, ADPRH, ADPRHL1, ADPRM, ADPRS, ADRA1B, ADRA2A, ADRA2B, ADRM1, ADSL, ADSS2, AEBP2, AEN, AF111167.1, AF129075.2, AF129408.1, AF213884.3, AFAP1L1, AFDN, AFF1, AFF4, AFF4-DT, AFG1L, AFG2A, AFG2B,
AFG3L1P, AFG3L2, AFMID, AFTPH, AGA, AGA-DT, AGAP2-AS1, AGAP3, AGBL5, AGBL5-AS1, AGER, AGFG2, AGGF1, AGK, AGK-DT, AGO1, AGO2, AGO3, AGPAT2, AGPAT3, AGPAT4, AGPAT5, AGPS, AGPS-DT, AGRN,
AGTPBP1, AGTRAP, AHCTF1, AHCY, AHCYL1, AHCYL2, AHDC1, AHI1, AHI1-DT, AHNAK, AHNAK2, AHRR, AHSA1, AHSA2P, AHSP, AIDA, AIF1L, AIFM2, AIG1, AIM2, AIMP2, AIRIM, AJUBA, AK2, AK3,
AK4, AK5, AK6, AK7, AK8, AK9, AKAP1, AKAP1-DT, AKAP10, AKAP12, AKAP13, AKAP17A, AKAP19, AKAP2, AKAP8, AKAP8L, AKAP9, AKIP1, AKIRIN1, AKIRIN2, AKNA, AKR1A1, AKR1B1, AKR1D1, AKR7A2,
AKR7L, AKT1, AKT1S1, AKT2, AKT3, AKTIP, AL008635.1, AL008729.2, AL020996.1, AL020997.2, AL021578.1, AL021878.2, AL022313.2, AL022724.2, AL023803.3, AL023806.1, AL023881.1, AL031123.2, AL031432.3, AL031665.2, AL031710.2, AL031848.2, AL033528.2, AL034428.1, AL034548.1,
AL035420.3, AL035701.1, AL049597.2, AL049796.1, AL049840.4, AL049871.1, AL050403.2, AL078645.1, AL109614.1, AL109811.4, AL109945.1, AL109976.1, AL117332.1, AL118558.3, AL121578.3, AL121761.1, AL121929.1, AL121944.1, AL132801.1, AL133230.1, AL133343.1, AL133396.2, AL135905.1, AL136131.3, AL136141.1,
AL136172.1, AL136301.1, AL136376.1, AL136982.7, AL137009.1, AL137856.1, AL138762.1, AL138831.1, AL138831.2, AL138895.1, AL139035.1, AL139246.1, AL139246.5, AL139286.2, AL139288.1, AL139384.2, AL139412.1, AL157400.5, AL157813.1, AL158152.2, AL158211.3, AL158835.2, AL160291.1, AL160313.1, AL160411.1,
AL161772.1, AL161785.2, AL161785.3, AL161937.1, AL162171.1, AL162231.2, AL162258.2, AL162274.1, AL162311.3, AL162386.2, AL353708.1, AL353708.3, AL353771.1, AL353801.3, AL353803.4, AL354811.1, AL354892.1, AL354919.2, AL355001.2, AL355075.3, AL356017.1, AL356441.1, AL356488.2, AL356859.1, AL357033.3,
AL357127.1, AL357140.2, AL357314.1, AL358472.4, AL358473.1, AL358933.1, AL359182.1, AL359258.2, AL359397.1, AL359710.1, AL359764.1, AL359878.1, AL359915.1, AL360270.1, AL360270.2, AL365295.1, AL365436.2, AL390860.1, AL392046.1, AL392086.1, AL442128.2, AL445490.1, AL449423.1, AL450344.3, AL450992.1,
AL451042.1, AL451069.2, AL451070.1, AL512274.1, AL512598.1, AL512604.3, AL512625.2, AL512770.1, AL513211.1, AL513320.1, AL583722.1, AL583722.2, AL583810.1, AL589765.4, AL590408.1, AL590705.1, AL590787.1, AL591222.1, AL591684.1, AL591845.1, AL592071.1, AL592295.4, AL592494.2, AL596094.1, AL596244.1,
AL603832.1, AL606970.1, AL627171.1, AL645608.7, AL645939.4, AL662844.4, AL663074.1, AL671710.1, AL683813.1, AL691403.2, AL732314.6, ALAD, ALAS1, ALAS2, ALCAM, ALDH18A1, ALDH1A2, ALDH1A3, ALDH1B1, ALDH1L2, ALDH2, ALDH3A1, ALDH3A2, ALDH3B1, ALDH4A1,
ALDH5A1, ALDH6A1, ALDH7A1, ALDOA, ALDOC, ALG1, ALG10, ALG10B, ALG11, ALG12, ALG13, ALG1L1P, ALG1L9P, ALG2, ALG3, ALG5, ALG6, ALG9, ALKBH2, ALKBH3, ALKBH4, ALKBH5, ALKBH6, ALKBH7, ALMS1,
ALOX12B, ALOX5, ALOX5AP, ALPG, ALPL, ALPP, ALS2, ALYREF, AMACR, AMBRA1, AMD1, AMDHD1, AMDHD2, AMFR, AMMECR1L, AMN, AMN1, AMN1-AS1, AMOT, AMOTL1, AMOTL2, AMPD2, AMPD3, AMPH, AMZ2,
AMZ2P1, ANAPC1, ANAPC10, ANAPC11, ANAPC13, ANAPC15, ANAPC16, ANAPC2, ANAPC4, ANAPC5, ANAPC7, ANG, ANGEL1, ANGEL2, ANGPTL2, ANK1, ANK3, ANKAR, ANKDD1B, ANKEF1, ANKFN1, ANKFY1, ANKIB1, ANKLE1, ANKMY1,
ANKMY2, ANKRA2, ANKRD10, ANKRD11, ANKRD12, ANKRD13A, ANKRD13B, ANKRD13C, ANKRD13D, ANKRD16, ANKRD17, ANKRD17-DT, ANKRD18B, ANKRD20A11P, ANKRD20A5P, ANKRD23, ANKRD24, ANKRD27, ANKRD28, ANKRD29, ANKRD31, ANKRD33B, ANKRD34A, ANKRD34B, ANKRD35,
ANKRD36, ANKRD36B, ANKRD36BP2, ANKRD36C, ANKRD37, ANKRD39, ANKRD40, ANKRD44, ANKRD46, ANKRD49, ANKRD50, ANKRD52, ANKRD54, ANKRD6, ANKRD60, ANKRD7, ANKRD9, ANKS1A, ANKS1B, ANKS3, ANKS6, ANKZF1, ANLN, ANO1, ANO10,
ANO2, ANO6, ANO7, ANO8, ANO9, ANP32A, ANP32B, ANP32E, ANPEP, ANTKMT, ANXA1, ANXA11, ANXA2, ANXA2R, ANXA3, ANXA4, ANXA5, ANXA9, AOC1, AOPEP, AP000347.2, AP000355.1, AP000474.1, AP000640.1, AP000692.2,
AP000769.2, AP000781.1, AP000821.1, AP000892.1, AP000894.4, AP000911.1, AP001062.2, AP001107.3, AP001160.2, AP001160.3, AP001178.1, AP001189.5, AP001267.2, AP001267.4, AP001269.4, AP001363.2, AP001412.1, AP001432.1, AP001437.1, AP001453.1, AP001626.1, AP001628.2, AP002433.1, AP002478.2, AP002770.1,
AP003059.2, AP003119.1, AP003119.3, AP003174.1, AP003419.2, AP003419.3, AP003498.1, AP005131.1, AP005203.1, AP005264.1, AP005273.1, AP005329.3, AP005432.2, AP006621.1, AP006623.1, AP1AR, AP1B1, AP1G1, AP1G2, AP1M1, AP1S1, AP1S2, AP1S3, AP2A1, AP2A2,
AP2B1, AP2M1, AP2S1, AP3B2, AP3D1, AP3M1, AP3M2, AP3S1, AP3S2, AP4B1, AP4M1, AP4S1, AP5B1, AP5M1, AP5S1, AP5Z1, APAF1, APBA3, APBB1IP, APBB2, APBB3, APC, APC2, APCDD1, APEH,
APEX1, APH1A, APH1B, API5, APIP, APLF, APLNR, APLP1, APLP2, APMAP, APOBEC3B, APOC1, APOD, APOE, APOL1, APOL2, APOL4, APOLD1, APOLTP, APOM, APOO, APOOL, APP, APP-DT, APPBP2,
APPL1, APPL2, APRT, APTR, APTX, AQP1, AQP10, AQP11, AQP3, AQP4, AQP6, AQR, ARAP1, ARAP3, ARB2A, ARC, AREG, ARF1, ARF3, ARF4, ARF5, ARF6, ARFGAP1, ARFGAP2, ARFGAP3,
ARFGEF1, ARFGEF1-DT, ARFGEF2, ARFIP1, ARFIP2, ARFRP1, ARG2, ARGLU1, ARHGAP1, ARHGAP10, ARHGAP11B-DT, ARHGAP15, ARHGAP17, ARHGAP18, ARHGAP19, ARHGAP19-SLIT1, ARHGAP21, ARHGAP22, ARHGAP26, ARHGAP27, ARHGAP28, ARHGAP29, ARHGAP29-AS1, ARHGAP30, ARHGAP31-AS1,
ARHGAP33, ARHGAP4, ARHGAP40, ARHGAP42, ARHGAP44-AS1, ARHGAP45, ARHGAP9, ARHGDIA, ARHGDIG, ARHGEF1, ARHGEF10, ARHGEF11, ARHGEF12, ARHGEF15, ARHGEF16, ARHGEF17, ARHGEF18, ARHGEF2, ARHGEF2-AS2, ARHGEF25, ARHGEF28, ARHGEF3, ARHGEF37, ARHGEF4, ARHGEF6,
ARHGEF7, ARID1A, ARID1B, ARID2, ARID3A, ARID3B, ARID4A, ARID4B, ARID5A, ARIH1, ARL11, ARL13B, ARL14EP, ARL16, ARL2, ARL2-SNX15, ARL2BP, ARL3, ARL4A, ARL4D, ARL5A, ARL6, ARL6IP1, ARL6IP4, ARL6IP6,
ARL8A, ARL8B, ARMC1, ARMC10, ARMC2, ARMC5, ARMC6, ARMC7, ARMC8, ARMC9, ARMCX2, ARMCX3, ARMH1, ARMH3, ARMH4, ARNT, ARPC1A, ARPC1B, ARPC2, ARPC3, ARPC4, ARPC4-TTLL3, ARPC5L, ARPP19, ARRB1,
ARRB2, ARRDC1, ARRDC2, ARRDC3, ARRDC3-AS1, ARSA, ARSG, ARSI, ARSJ, ARSK, ART1, ART4, ART5, ARTN, ARV1, ARVCF, ARX, AS3MT, ASAH1, ASAH2B, ASAP3, ASB1, ASB16-AS1, ASB5, ASB6,
ASB7, ASCC1, ASCC2, ASCC3, ASF1A, ASF1B, ASH1L, ASH2L, ASIC1, ASIC3, ASIC4, ASL, ASNS, ASPH, ASPHD1, ASPSCR1, ASS1, ASTE1, ASTILCS, ASXL1, ASXL2, ATAD1, ATAD2, ATAD2B, ATAD3A,
ATAD3B, ATAD5, ATAT1, ATE1, ATF1, ATF2, ATF3, ATF4, ATF5, ATF6, ATF6-DT, ATF7, ATF7-NPFF, ATF7IP, ATF7IP2, ATG10, ATG101, ATG12, ATG13, ATG16L1, ATG16L2, ATG2A, ATG3, ATG4B, ATG4C,
ATG4D, ATG5, ATG7, ATG9A, ATG9B, ATIC, ATL1, ATL2, ATL3, ATM, ATN1, ATOSB, ATOX1, ATP10D, ATP11A, ATP11A-AS1, ATP11B, ATP11C, ATP13A1, ATP13A2, ATP13A3, ATP13A4, ATP1A1, ATP1B1, ATP1B2,
ATP1B3, ATP23, ATP2A1, ATP2A1-AS1, ATP2A2, ATP2A3, ATP2B1, ATP2B1-AS1, ATP2B4, ATP2C1, ATP2C2, ATP4A, ATP5F1A, ATP5F1B, ATP5F1D, ATP5F1E, ATP5IF1, ATP5MC2, ATP5MC3, ATP5ME, ATP5MF, ATP5MF-PTCD1, ATP5MJ, ATP5MK, ATP5PB,
ATP5PD, ATP5PF, ATP6AP1, ATP6AP1-DT, ATP6AP2, ATP6V0A1, ATP6V0A2, ATP6V0B, ATP6V0C, ATP6V0CP3, ATP6V0D1, ATP6V0D1-DT, ATP6V0E1, ATP6V0E2, ATP6V0E2-AS1, ATP6V1A, ATP6V1B1-AS1, ATP6V1C1, ATP6V1D, ATP6V1E1, ATP6V1E2, ATP6V1G1, ATP6V1G2, ATP6V1G2-DDX39B, ATP6V1G3,
ATP6V1H, ATP7A, ATP7B, ATP8A1, ATP8B1-AS1, ATP8B2, ATP8B3, ATP9B, ATPAF1, ATPAF2, ATPSCKMT, ATR, ATRAID, ATRN, ATRNL1, ATXN10, ATXN1L, ATXN2, ATXN2-AS, ATXN2L, ATXN3, ATXN7, ATXN7L1, ATXN7L2, ATXN7L3,
ATXN7L3-AS1, ATXN7L3B, AUNIP, AUP1, AURKAIP1, AURKB, AUTS2, AVPI1, AVPR1A, AVPR2, AXDND1, AXIN1, AXIN2, AXL, AZI2, AZIN1, AZIN2, AZU1, B2M, B3GALNT1, B3GALNT2, B3GALT4, B3GALT6, B3GALT9, B3GAT3,
B3GLCT, B3GNT2, B3GNT3, B3GNT4, B3GNT5, B3GNT7, B3GNT8, B4GALNT1, B4GALT1, B4GALT1-AS1, B4GALT2, B4GALT3, B4GALT4, B4GALT5, B4GALT7, B4GAT1, B4GAT1-DT, B9D1, B9D2, BABAM2, BACC1, BACE1, BACH2, BAD, BAG1,
BAG2, BAG3, BAG5, BAG6, BAIAP2, BAIAP2L1, BAIAP2L2, BAIAP3, BAK1, BANF1, BANP, BAP1, BARD1, BASP1, BATF, BATF3, BAX, BAZ1A-AS1, BAZ1B, BAZ2A, BAZ2B, BBC3, BBIP1, BBLN, BBOF1,
BBS1, BBS10, BBS9, BBX, BCAN-AS2, BCAP29, BCAP31, BCAR1, BCAR3, BCAS2, BCAS3, BCAT1, BCAT2, BCCIP, BCDIN3D, BCKDHA, BCKDHB, BCKDK, BCL10, BCL11A, BCL2L1, BCL2L11, BCL2L12, BCL2L13, BCL2L15,
BCL2L2, BCL2L2-PABPN1, BCL3, BCL6, BCL6B, BCL7B, BCL7C, BCL9, BCL9L, BCLAF1, BCOR, BCORL1, BCR, BCRP2, BCRP8, BCS1L, BCYRN1, BDKRB2, BDP1, BECN1, BEGAIN, BEND6, BEND7, BEST2, BET1,
BET1L, BEX2, BEX4, BFAR, BFSP1, BFSP2-AS1, BHLHE40, BHLHE40-AS1, BHLHE41, BICD1, BICD2, BICDL1, BICDL2, BICRA, BICRA-AS2, BICRAL, BIK, BIN1, BIN2, BIN3, BIRC2, BIRC3, BIRC5, BIRC6, BIVM,
BKGD, BLCAP, BLM, BLMH, BLOC1S1, BLOC1S2, BLOC1S3, BLOC1S4, BLOC1S5, BLOC1S5-TXNDC5, BLOC1S6, BLTP1, BLTP2, BLTP3A, BLTP3B, BLTP3B-DT, BLVRA, BLVRB, BLZF1, BMAL2, BMF, BMP1, BMP2, BMP2K, BMP2K-DT,
BMP4, BMP6, BMP7, BMP8A, BMP8B, BMPER, BMPR2, BMS1, BMS1P4, BMS1P4-AGAP5, BNIP1, BNIP2, BNIP3, BOC, BOD1, BOD1L1, BOLA1, BOLA3, BOLA3-DT, BOP1, BORA, BORCS5, BORCS8, BPGM, BPHL,
BPI, BPNT1, BPTF, BRAF, BRAP, BRCA1, BRCA2, BRCC3, BRD10, BRD2, BRD3, BRD3OS, BRD4, BRD7, BRD8, BRD9, BRF1, BRF2, BRI3, BRIP1, BRIX1, BRK1, BRME1, BROX, BRPF1,
BRPF3, BRSK1, BRSK2, BRWD1, BRWD3, BSCL2, BSDC1, BSG, BSN-DT, BST2, BTAF1, BTBD1, BTBD10, BTBD19, BTBD2, BTBD3, BTBD9, BTD, BTF3, BTG1, BTG2, BTG2-DT, BTG3, BTK, BTNL12P,
BTRC, BUB1, BUB1B, BUD13, BUD13-DT, BUD31, BX284668.6, BX323046.1, BX539320.1, BYSL, BZW1, BZW1-AS1, BZW2, C10orf143, C10orf53, C10orf67, C10orf88, C10orf95-AS1, C11orf21, C11orf24, C11orf65, C11orf68, C11orf71, C11orf91, C11orf98,
C12orf43, C12orf57, C12orf60, C12orf75, C12orf76, C14orf119, C14orf132, C15orf62, C16orf46, C16orf54, C16orf95, C17orf100, C17orf107, C17orf113, C17orf114, C17orf58, C17orf67, C17orf75, C18orf32, C18orf54, C19orf12, C19orf25, C19orf33, C19orf38, C19orf44,
C19orf47, C19orf48P, C19orf53, C19orf73, C19orf81, C1D, C1GALT1, C1GALT1C1L, C1orf105, C1orf122, C1orf159, C1orf167, C1orf174, C1orf21, C1orf21-DT, C1orf216, C1orf220, C1orf226, C1orf35, C1orf52, C1orf53, C1orf56, C1orf74, C1orf87, C1QBP,
C1QL1, C1QL2, C1QL4, C1QTNF1, C1QTNF6, C20orf96, C21orf58, C21orf91, C22orf23, C22orf31, C22orf39, C22orf46P, C2CD2, C2CD2L, C2CD3, C2CD4C, C2CD5, C2orf15, C2orf42, C2orf68, C2orf72, C2orf76, C2orf92, C3, C3orf38,
C3orf52, C3orf80, C4orf33, C4orf36, C4orf46, C5AR1, C5AR2, C5orf15, C5orf24, C5orf34, C5orf63, C6orf120, C6orf132, C6orf136, C6orf141, C6orf47, C6orf52, C6orf62, C6orf89, C7orf25, C8G, C8orf33, C8orf44, C8orf58, C8orf76,
C8orf82, C8orf88, C9orf163, C9orf43, C9orf72, C9orf85, CA1, CA11, CA12, CA2, CA5B, CA5BP1, CA8, CAAP1, CAB39, CAB39L, CABCOCO1, CABIN1, CABLES1, CABLES2, CABP1, CABP1-DT, CABP2, CABP5, CABYR,
CACFD1, CACHD1, CACNA1G, CACNA1G-AS1, CACNA1H, CACNA2D3, CACNA2D4, CACNB1, CACNB3, CACNB4, CACNG4, CACNG5, CACNG6, CACNG8, CACTIN, CACTIN-AS1, CACUL1, CACYBP, CADM1, CADM4, CADPS2, CAGE1, CALB1, CALCOCO1, CALCOCO2,
CALCR, CALD1, CALHM3, CALM1, CALM2, CALM3, CALML4, CALR, CALR3, CALU, CALY, CAMK1D, CAMK2B, CAMK2D, CAMK2N1, CAMK4, CAMKK1, CAMKMT, CAMLG, CAMP, CAMSAP1, CAMSAP2, CAMSAP3, CAMTA1, CAMTA2,
CAND1, CAND2, CANT1, CANX, CAP1, CAP2, CAPG, CAPN1, CAPN1-AS1, CAPN10, CAPN10-DT, CAPN11, CAPN12, CAPN14, CAPN15, CAPN2, CAPN5, CAPN7, CAPN8, CAPN9, CAPNS1, CAPRIN1, CAPRIN2, CAPS, CAPS2,
CAPZA1, CAPZB, CARD10, CARD19, CARD8, CARD8-AS1, CARHSP1, CARHSP1-DT, CARM1, CARMIL1, CARMIL2, CARMIL3, CARNMT1, CARNS1, CARS1, CARS2, CASC2, CASC3, CASC9, CASK, CASKIN2, CASP2, CASP3, CASP6, CASP7,
CASP8, CASP8AP2, CASP9, CAST, CASTOR1, CASTOR3P, CASZ1, CAT, CATIP-AS1, CATSPER1, CATSPER2P1, CATSPERD, CATSPERE, CATSPERG, CAV1, CAV2, CAV2-DT, CAVIN3, CBARP, CBFA2T2, CBFA2T3, CBFB, CBL, CBLB, CBLL1,
CBLL1-AS1, CBLN3, CBR1, CBR3, CBR3-AS1, CBR4, CBX2, CBX3, CBX3P2, CBX4, CBX5, CBX6, CBX7, CBX8, CBY1, CC2D1A, CC2D1B, CCAR2, CCDC102B, CCDC106, CCDC107, CCDC110, CCDC112, CCDC12, CCDC121,
CCDC122, CCDC124, CCDC126, CCDC127, CCDC134, CCDC137, CCDC138, CCDC14, CCDC142, CCDC146, CCDC15, CCDC150, CCDC152, CCDC157, CCDC159, CCDC163, CCDC167, CCDC169, CCDC169-SOHLH2, CCDC174, CCDC178, CCDC18, CCDC183, CCDC186, CCDC188,
CCDC190, CCDC191, CCDC192, CCDC22, CCDC24, CCDC28A, CCDC28A-AS1, CCDC28B, CCDC3, CCDC30, CCDC32, CCDC33, CCDC34, CCDC38, CCDC42, CCDC43, CCDC47, CCDC51, CCDC57, CCDC59, CCDC6, CCDC61, CCDC66, CCDC68, CCDC7,
CCDC71L, CCDC74A, CCDC74B, CCDC77, CCDC78, CCDC8, CCDC82, CCDC83, CCDC85C, CCDC86, CCDC86P2, CCDC87, CCDC88A, CCDC88B, CCDC9, CCDC90B, CCDC91, CCDC92, CCDC92B, CCDC97, CCDC9B, CCK, CCKBR, CCL26, CCL28,
CCM2, CCM2L, CCN3, CCN5, CCNA1, CCNA2, CCNB1, CCNB1IP1, CCNC, CCND1, CCND2, CCND3, CCNDBP1, CCNE1, CCNE2, CCNF, CCNG1, CCNG2, CCNH, CCNI, CCNI2, CCNK, CCNL1, CCNL2, CCNO-DT,
CCNP, CCNT1, CCNT2, CCNY, CCNYL1, CCNYL7, CCP110, CCPG1, CCR10, CCS, CCSAP, CCSER1, CCSER2, CCT2, CCT5, CCT6A, CCT6B, CCT6P3, CCT7, CCT8, CCZ1, CCZ1B, CCZ1P1, CD101-AS1, CD151,
CD164, CD164L2, CD22, CD24, CD27-AS1, CD274, CD276, CD2AP, CD2BP2, CD300LG, CD320, CD33, CD36, CD37, CD44, CD46, CD47, CD52, CD55, CD58, CD59, CD63, CD63-AS1, CD68, CD70,
CD72, CD79B, CD80, CD81, CD81-AS1, CD82, CD8A, CD9, CD99, CD99L2, CD99P1, CDAN1, CDC123, CDC14A, CDC14B, CDC16, CDC20, CDC20-DT, CDC20B, CDC23, CDC25B, CDC25C, CDC26, CDC27, CDC34,
CDC37, CDC37L1, CDC37L1-DT, CDC40, CDC42, CDC42BPA, CDC42EP1, CDC42EP4, CDC42EP5, CDC42SE1, CDC45, CDC50A, CDC7, CDC73, CDCA2, CDCA3, CDCA4, CDCA5, CDCA7, CDCA7L, CDCA8, CDH1, CDH13-AS2, CDH15, CDH2,
CDH22, CDH23, CDH24, CDHR1, CDHR2, CDIP1, CDIPT, CDIPTOSP, CDK1, CDK10, CDK11B, CDK12, CDK13, CDK16, CDK17, CDK19, CDK2, CDK20, CDK2AP1, CDK2AP2, CDK4, CDK5, CDK5R1, CDK5RAP1, CDK5RAP2,
CDK5RAP3, CDK6, CDK6-AS1, CDK7, CDK8, CDK9, CDKL1, CDKL2, CDKL3, CDKL5, CDKN1A, CDKN1B, CDKN1C, CDKN2A, CDKN2AIP, CDKN2B, CDKN2B-AS1, CDKN2C, CDKN2D, CDKN3, CDNF, CDON, CDPF1, CDR2, CDR2-DT,
CDRT15P3, CDS1, CDS2, CDT1, CDV3, CDYL, CDYL-AS1, CDYL2, CEACAM21, CEACAM7, CEACAMP10, CEBPA, CEBPA-DT, CEBPB, CEBPG, CECR2, CELA2B, CELF1, CELF2, CELF3, CELF6, CELSR1, CELSR3, CEMIP, CEMIP2,
CEMP1, CENATAC, CEND1, CENPA, CENPB, CENPBD1P, CENPC, CENPE, CENPF, CENPH, CENPI, CENPL, CENPN, CENPO, CENPP, CENPQ, CENPS, CENPS-CORT, CENPT, CENPU, CENPW, CENPX, CEP104, CEP112, CEP120,
CEP126, CEP128, CEP131, CEP135, CEP15, CEP152, CEP164, CEP164P1, CEP170, CEP170B, CEP19, CEP20, CEP250, CEP290, CEP350, CEP43, CEP55, CEP57, CEP57L1, CEP63, CEP68, CEP70, CEP78, CEP83, CEP83-DT,
CEP85L, CEP89, CEP95, CERCAM, CERK, CEROX1, CERS2, CERS4, CERS5, CERS6, CERT1, CES2, CES4A, CFAP144, CFAP161, CFAP184, CFAP20, CFAP206, CFAP20DC, CFAP210, CFAP221, CFAP251, CFAP263, CFAP276, CFAP298,
CFAP298-TCP10L, CFAP300, CFAP410, CFAP418, CFAP418-AS1, CFAP43, CFAP46, CFAP52, CFAP53, CFAP54, CFAP57, CFAP58, CFAP58-DT, CFAP61, CFAP65-AS1, CFAP68, CFAP73, CFAP74, CFAP77, CFAP96, CFAP97, CFAP99, CFD, CFDP1, CFL1,
CFL1P1, CFL2, CFLAR, CFLAR-AS1, CGA, CGAS, CGB7, CGGBP1, CGN, CGREF1, CGRRF1, CHAC1, CHAD, CHAF1A, CHAF1B, CHAMP1, CHAT, CHCHD1, CHCHD10, CHCHD2, CHCHD2P1, CHCHD3, CHCHD4, CHCHD5, CHCHD6,
CHCHD7, CHCT1, CHD1, CHD1L, CHD2, CHD3, CHD4, CHD8, CHD9, CHDH, CHEK1, CHEK2, CHERP, CHFR, CHI3L2, CHID1, CHILL1, CHKA, CHKB, CHKB-CPT1B, CHKB-DT, CHL1, CHLSN, CHM, CHML,
CHMP1A, CHMP1B, CHMP2A, CHMP3, CHMP4A, CHMP4B, CHMP4C, CHMP5, CHMP6, CHMP7, CHP1, CHP2, CHPF, CHPF2, CHPT1, CHRAC1, CHRDL1, CHRM1, CHRM1-AS1, CHRM3-AS2, CHRNA1, CHRNA2, CHRNA4, CHRNA5, CHRNB1,
CHRNB2, CHRNB4, CHRNE, CHROMR, CHST1, CHST11, CHST12, CHST13, CHST15, CHST8, CHSY1, CHTF18, CHTF8, CHTOP, CIAO1, CIAO2A, CIAO2B, CIAO3, CIAPIN1, CIART, CIB1, CIBAR2, CIC, CIDEB, CIDECP1,
CIITA, CILK1, CILP2, CIMAP1C, CIMAP3, CIMIP4, CIMIP5, CIMIP6, CINP, CIP2A, CIPC, CIRBP, CIROZ, CIRSR, CISD1, CISD2, CISD3, CISH, CIT, CITED1, CITED2, CITED4, CIZ1, CKAP2L, CKAP5,
CKB, CKLF, CKLF-CMTM1, CKMT2-AS1, CKS1B, CKS2, CLASP1, CLASP2, CLASRP, CLBA1, CLCC1, CLCF1, CLCN2, CLCN3, CLCN5, CLCN6, CLCN7, CLCNKA, CLCNKB, CLDN14-AS1, CLDN15, CLDN23, CLDN3, CLDN6, CLDN7,
CLDN9, CLDND1, CLDND2, CLEC16A, CLEC2D, CLEC2L, CLHC1, CLIC1, CLIC2, CLIC3, CLIC4, CLIC5, CLIP1, CLIP4, CLK1, CLK2, CLK3, CLK4, CLMB, CLN5, CLN6, CLN8, CLN8-AS1, CLNS1A, CLOCK,
CLP1, CLPB, CLPP, CLPSL2, CLPTM1, CLPTM1L, CLPX, CLSTN3, CLTA, CLTB, CLTC, CLTCL1, CLU, CLUH, CLVS2, CLYBL, CMAHP, CMAS, CMBL, CMC1, CMC2, CMIP, CMPK1, CMPK2, CMTM3,
CMTM4, CMTR1, CMTR2, CNBD2, CNBP, CNDP2, CNEP1R1, CNGA1, CNGA4, CNIH1, CNIH2, CNIH3, CNIH4, CNKSR1, CNKSR3, CNN1, CNN2, CNN3, CNNM2, CNNM3, CNNM4, CNOT1, CNOT10, CNOT11, CNOT12,
CNOT2, CNOT3, CNOT4, CNOT6, CNOT6L, CNOT7, CNOT8, CNOT9, CNP, CNPPD1, CNPY2, CNPY3, CNPY4, CNR1, CNR2, CNTD1, CNTLN, CNTN2, CNTNAP1, CNTNAP2, CNTRL, CNTROB, COA1, COA3, COA4,
COA5, COA6, COA6-AS1, COA7, COA8, COASY, COBL, COCH, COCH-AS1, COG1, COG2, COG3, COG4, COG5, COG6, COG7, COG8, COIL, COL11A2, COL12A1, COL13A1, COL14A1, COL16A1, COL17A1, COL18A1,
COL18A1-AS2, COL1A1, COL21A1, COL23A1, COL27A1, COL4A3, COL4A4, COL5A3, COL6A1, COL6A2, COL6A4P1, COL7A1, COL8A2, COL9A3, COLEC11, COLEC12, COLGALT1, COMMD1, COMMD10, COMMD2, COMMD3, COMMD3-BMI1, COMMD4, COMMD5, COMMD6,
COMMD8, COMMD9, COMT, COMTD1, COP1, COPA, COPB1, COPE, COPG1, COPS2, COPS3, COPS4, COPS5, COPS6, COPS7A, COPS7B, COPS8, COPS8-DT, COPS9, COPZ1, COQ10A, COQ2, COQ3, COQ4, COQ5,
COQ6, COQ7, COQ7-DT, COQ8A, COQ8B, COQ9, CORIN, CORO1A, CORO1C, CORO2A, CORO2B, CORO6, CORO7, CORO7-PAM16, COSMOC, COX10, COX10-DT, COX11, COX15, COX16, COX17, COX18, COX19, COX20, COX4I1,
COX5A, COX5B, COX6A1, COX6B1, COX6B2, COX6CP18, COX7A2L, COX7B, COX7C, COX8A, COXFA4L2, CPAMD8, CPAP, CPB2-AS1, CPD, CPEB1, CPEB1-AS1, CPEB2, CPEB2-DT, CPEB3, CPEB4, CPED1, CPLANE1, CPLANE2, CPLX1,
CPLX2, CPM, CPNE1, CPNE2, CPNE5, CPNE7, CPNE8, CPOX, CPPED1, CPQ, CPSF1, CPSF2, CPSF3, CPSF4, CPSF4L, CPSF6, CPSF7, CPT1A, CPT1C, CPT2, CPTP, CPZ, CR2, CR559946.1, CRABP2,
CRACD, CRACR2B, CRAMP1, CRAT, CRBN, CRCP, CREB1, CREB3, CREB3L1, CREB3L2, CREB3L2-AS1, CREB3L3, CREB3L4, CREB5, CREBBP, CREBL2, CREBRF, CREBZF, CREG1, CRELD1, CRELD2, CREM, CRHR1, CRIP1, CRIP2,
CRIP3, CRIPT, CRK, CRKL, CRLF1, CRLF3, CRMP1, CRNKL1, CROCC, CROCC2, CROCCP2, CRPPA-AS1, CRTAP, CRTC1, CRTC2, CRTC3, CRTC3-AS1, CRY2, CRYBB2P1, CRYBG1, CRYBG2, CRYBG3, CRYGEP, CRYL1, CRYM

Factor: KLF1 (KLF transcription factor 1)
